Organism: Homo sapiens
Source: Rat Genome Database disease ontology annotations
Evidence codes: IAGP association of genotype and phenotype; ISS sequence or structural similarity

Genes annotated directly (1):
- CHRND (cholinergic receptor nicotinic delta subunit): IAGP from OMIM; IAGP from ClinVar PMID:11782989; IAGP from ClinVar PMID:25182519; 2 more

Disease: congenital myasthenic syndrome 3A
A congenital myasthenic syndrome characterized by autosomal dominant inheritance of postsynaptic neuromuscular junction defects resulting in prolonged synaptic currents and early-onset progressive muscle weakness that has material basis in heterozygous mutation in the CHRND gene on chromosome 2q37.
Identifier: DOID:0110666
Synonyms: CMS3A; congenital myasthenic syndrome 3A, slow-channel
Parent terms: is a autosomal dominant disease; is a congenital myasthenic syndrome
